phospholipid dephosphorylation
Dictyostelium discoideum, Gene Ontology annotations

The process of removing one or more phosphate groups from a phosphorylated lipid, any member of a group of substances soluble in lipid solvents but only sparingly soluble in aqueous solvents.

Identifier: GO:0046839
Parent terms: is a dephosphorylation; is a lipid modification
Child terms with annotated genes: phosphatidylinositol dephosphorylation (22)
Aspect: biological process
Evidence codes: IBA biological aspect of ancestor

Genes annotated directly: involved in, IBA (6):
- DDB_G0267500 (PAP2 family protein)
- DDB_G0271516 (phosphoesterase, PA-phosphatase related-family protein)
- DDB_G0275547 (phosphoesterase, PA-phosphatase related-family protein)
- DDB_G0281069 (hypothetical protein)
- DDB_G0284367 (phosphoesterase, PA-phosphatase related-family protein)
- sppA (S1P phosphatase)

Further genes annotated to more specific terms (22):
DDB_G0292920, DDB_G0274537, bpnt1, DDB_G0268652, DDB_G0284481, DDB_G0293258, DDB_G0269272, DDB_G0288731, DDB_G0290653, pats1, sac1, impa1, DDB_G0278311, DDB_G0281845, DDB_G0281427, Dd5P1, DDB_G0290005, DDB_G0271610, Dd5P3, Dd5P2, Dd5P4, DDB_G0269448
